Organism: Mus musculus
Source: Alliance of Genome Resources curated wild-type expression
Aspect: anatomical structure

Genes expressed here (52):
- Adam12 (ADAM metallopeptidase domain 12): (TS23, RNA in situ) PMID:21267068
- Adamts15 (ADAM metallopeptidase with thrombospondin type 1 motif 15): (TS23, RNA in situ) PMID:21267068
- Angptl1 (angiopoietin-like 1): (TS23, RNA in situ) PMID:21267068
- Asb4 (ankyrin repeat and SOCS box-containing 4): (TS23, RNA in situ) PMID:21267068
- Atosa (atos homolog A): (TS23, RNA in situ) PMID:21267068
- Bnip3 (BCL2/adenovirus E1B interacting protein 3): (TS23, RNA in situ) PMID:21267068
- Ccn2 (cellular communication network factor 2): (TS23, RNA in situ) PMID:21267068
- Cdh2 (cadherin 2): (TS23, RNA in situ) PMID:21267068
- Cngb1 (cyclic nucleotide gated channel beta 1): (TS23, RNA in situ) PMID:21267068
- Cnmd (chondromodulin): (TS23, RNA in situ) PMID:21267068
- Col8a1 (collagen, type VIII, alpha 1): (TS23, RNA in situ) PMID:21267068
- Col9a2 (collagen, type IX, alpha 2): (TS23, RNA in situ) PMID:21267068
- Col9a3 (collagen, type IX, alpha 3): (TS23, RNA in situ) PMID:21267068
- Dkk3 (dickkopf WNT signaling pathway inhibitor 3): (TS23, RNA in situ) PMID:21267068
- Eln (elastin): (TS23, RNA in situ) PMID:21267068
- Foxc1 (forkhead box C1): (TS23, RNA in situ) PMID:21267068
- Foxp4 (forkhead box P4): (TS23, RNA in situ) PMID:21267068
- Gpc1 (glypican 1): (TS23, RNA in situ) PMID:21267068
- Gpc4 (glypican 4): (TS23, RNA in situ) PMID:21267068
- Il16 (interleukin 16): (TS23, RNA in situ) PMID:21267068
- Itga11 (integrin alpha 11): (TS23, RNA in situ) PMID:21267068
- Lurap1l (leucine rich adaptor protein 1-like): (TS23, RNA in situ) PMID:21267068
- Man1a (mannosidase 1, alpha): (TS23, RNA in situ) PMID:21267068
- Meox2 (mesenchyme homeobox 2): (TS23, RNA in situ) PMID:21267068
- Mmp8 (matrix metallopeptidase 8): (TS23, RNA in situ) PMID:21267068
- Mrps18c (mitochondrial ribosomal protein S18C): (TS23, RNA in situ) PMID:21267068
- Nedd9 (neural precursor cell expressed, developmentally down-regulated gene 9): (TS23, RNA in situ) PMID:21267068
- Nrk (Nik related kinase): (TS23, RNA in situ) PMID:21267068
- Ntm (neurotrimin): (TS23, RNA in situ) PMID:21267068
- Pabir2 (PABIR family member 2): (TS23, RNA in situ) PMID:21267068
- Paral1 (PPARG activating RBM14 associated lncRNA 1): (TS23, RNA in situ) PMID:21267068
- Pde8b (phosphodiesterase 8B): (TS23, RNA in situ) PMID:21267068
- Pdk1 (pyruvate dehydrogenase kinase, isoenzyme 1): (TS23, RNA in situ) PMID:21267068
- Podn (podocan): (TS23, RNA in situ) PMID:21267068
- Ppargc1a (peroxisome proliferative activated receptor, gamma, coactivator 1 alpha): (TS23, RNA in situ) PMID:21267068
- Prrx1 (paired related homeobox 1): (TS23, RNA in situ) PMID:21267068
- Rab28 (RAB28, member RAS oncogene family): (TS23, RNA in situ) PMID:21267068
- Rasl11b (RAS-like, family 11, member B): (TS23, RNA in situ) PMID:21267068
- Rhpn1 (rhophilin, Rho GTPase binding protein 1): (TS23, RNA in situ) PMID:21267068
- Sema3d (sema domain, immunoglobulin domain (Ig), short basic domain, secreted, (semaphorin) 3D): (TS23, RNA in situ) PMID:21267068
- Sema6a (sema domain, transmembrane domain (TM), and cytoplasmic domain, (semaphorin) 6A): (TS23, RNA in situ) PMID:21267068
- Smagp (small cell adhesion glycoprotein): (TS23, RNA in situ) PMID:21267068
- Sned1 (sushi, nidogen and EGF-like domains 1): (TS23, RNA in situ) PMID:21267068
- Sox9 (SRY (sex determining region Y)-box 9): (TS23, RNA in situ) PMID:21267068; (TS20, RNA in situ) PMID:24726282
- Spats2l (spermatogenesis associated, serine-rich 2-like): (TS23, RNA in situ) PMID:21267068
- Tcp11l2 (t-complex 11 (mouse) like 2): (TS23, RNA in situ) PMID:21267068
- Thsd7a (thrombospondin, type I, domain containing 7A): (TS23, RNA in situ) PMID:21267068
- Tnc (tenascin C): (TS23, RNA in situ) PMID:21267068
- Tns2 (tensin 2): (TS23, RNA in situ) PMID:21267068
- Tns3 (tensin 3): (TS23, RNA in situ) PMID:21267068
- Trps1 (transcriptional repressor GATA binding 1): (TS23, RNA in situ) PMID:21267068
- Utrn (utrophin): (TS23, RNA in situ) PMID:21267068

Further genes annotated to more specific terms (3):
Gli1, Mir140, Rara

Structure: hindlimb digit 2 mesenchyme
Identifier: EMAPA:17465
Parent terms: is a hindlimb digit mesenchyme; part of hindlimb digit 2
Child terms with annotated genes: hindlimb digit 2 metatarsus pre-cartilage condensation (2); hindlimb digit 2 phalanx pre-cartilage condensation (3); hindlimb digit 2 phalanx cartilage condensation (2)
